Gene set: heparan sulfate proteoglycan biosynthetic process
Species: Homo sapiens
Database: Harmonizome dataset GO Biological Process Annotations 2023
Description: The chemical reactions and pathways resulting in the formation of the heparan sulfate proteoglycan, a glycosaminoglycan with repeat unit consisting of alternating alpha-(1->4)-linked hexuronic acid and glucosamine residues; the former are a mixture of sulfated and nonsulfated D-glucuronic acid and L-iduronic acid; the L-iduronic acid is either sulfated or acetylated on its amino group as well as being sulfated on one of its hydroxyl groups; heparan sulfate chains are covalently linked to peptidyl-serine by a glycosidic attachment through the trisaccharide galactosyl-galactosyl-xylosyl to serine residues. (Gene Ontology, GO_0015012)
Link: http://amigo.geneontology.org/amigo/term/GO_0015012
Set type: biological process
Association: gene-biological process associations from curated gene annotations
Measurement: association by literature curation

Genes (24):
NDST2, XYLT2, HS3ST3A1, SLC35D2, CSGALNACT1, HS3ST1, NDST4, HS6ST1, HS6ST2, XYLT1, EXT1, NDST3, B3GAT3, HS3ST6, HS3ST2, UGDH, GLCE, HS3ST3B1, EXTL1, HS6ST3, HS2ST1, EXT2, EXTL3, NDST1
